Organism: Homo sapiens
Source: DSigDB
Evidence: PubChem bioassay activity

Targets (12):
- NR2E3 (nuclear receptor subfamily 2 group E member 3)
- THRB (thyroid hormone receptor beta): Potency 39.8107 uM
- PPARD (peroxisome proliferator activated receptor delta): Ratio Potency (uM) 20.576 uM; Ratio Potency (uM) 46.2271 uM
- HIF1A (hypoxia inducible factor 1 subunit alpha): Potency 44.6684 uM
- NR1H4 (nuclear receptor subfamily 1 group H member 4): Ratio Potency (uM) 54.941 uM
- NFE2L2 (NFE2 like bZIP transcription factor 2): Ratio Potency (uM) 1.08707 uM; Potency 1.3366 uM; Ratio Potency (uM) 2.03861 uM; Potency 6.1131 uM
- PPARG (peroxisome proliferator activated receptor gamma): Ratio Potency (uM) 44.3296 uM; Ratio Potency (uM) 52.8725 uM
- NR3C1 (nuclear receptor subfamily 3 group C member 1): Ratio Potency (uM) 21.3809 uM; Ratio Potency (uM) 40.4169 uM
- HSPB1 (heat shock protein family B (small) member 1): Ratio Potency (uM) 52.8725 uM
- VDR (vitamin D receptor): Ratio Potency (uM) 47.1227 uM
- AHR (aryl hydrocarbon receptor): AhR Potency (uM) 1.00676 uM; AhR Potency (uM) 3.99025 uM; Potency 6.859 uM; Potency 7.0795 uM
- AR (androgen receptor): Ratio Potency (uM) 28.5119 uM; Ratio Potency (uM) 51.8676 uM

Compound: Benzo[b]fluoranthene
